# 5-Oxoprolinase Deficiency

Organism: Rattus norvegicus
Source: Rat Genome Database disease ontology annotations
Evidence codes: ISO sequence orthology

5-Oxoprolinuria can be caused by genetic defects in either of 2 enzymes involved in the gamma-glutamyl cycle of glutathione metabolism: glutathione synthetase (GSS) or 5-oxoprolinase (OPLAH). GSS deficiency (266130) is best characterized as an inborn error of glutathione metabolism, but there is debate as to whether OPLAH deficiency represents a disorder or simply a biochemical condition with no adverse clinical effects because patients lack a consistent clinical picture apart from 5-oxoprolinuria. (OMIM)

Genes annotated directly (1):
- Oplah (5-oxoprolinase (ATP-hydrolysing)): ISO from CTD; ISO from OMIM; ISO from ClinVar PMID:16199547

Identifier: DOID:9006099
Synonyms: 5-alpha-oxoprolinase deficiency; OPLAHD; OPLAH-RELATED CONDITION; oxoprolinuria due to 5-oxoprolinase deficiency; oxoprolinuria due to oxoprolinase deficiency
Parent terms: is a amino acid metabolic disorder
